# AMP biosynthetic process

Organism: Mus musculus
Source: Gene Ontology annotations
Aspect: biological process
Evidence codes: IBA biological aspect of ancestor; IDA direct assay; IEA electronic annotation; ISA sequence alignment; ISO sequence orthology

The chemical reactions and pathways resulting in the formation of AMP, adenosine monophosphate.

Genes annotated directly (5):
- Adsl (adenylosuccinate lyase): acts upstream of or within, ISA PMID:8995283 | involved in, ISO; IEA
- Adss1 (adenylosuccinate synthase 1): involved in, IEA; ISO
- Adss2 (adenylosuccinate synthase 2): acts upstream of or within, IDA PMID:8308018 | involved in, IEA; ISO
- Nudt2 (nudix hydrolase 2): involved in, IBA
- Prps2 (phosphoribosyl pyrophosphate synthetase 2): involved in, ISO

Further genes annotated to more specific terms (10):
- Ada (adenosine deaminase)
- Adk (adenosine kinase)
- Aprt (adenine phosphoribosyl transferase)
- Atic (5-aminoimidazole-4-carboxamide ribonucleotide formyltransferase/IMP cyclohydrolase)
- Gart (phosphoribosylglycinamide formyltransferase)
- Hprt1 (hypoxanthine phosphoribosyltransferase 1)
- Paics (phosphoribosylaminoimidazole carboxylase, phosphoribosylaminoribosylaminoimidazole, succinocarboxamide synthetase)
- Pfas (phosphoribosylformylglycinamidine synthase (FGAR amidotransferase))
- Pnp (purine-nucleoside phosphorylase)
- Ppat (phosphoribosyl pyrophosphate amidotransferase)

Identifier: GO:0006167
Synonyms: AMP anabolism; AMP biosynthesis; AMP formation; AMP synthesis
Parent terms: is a purine ribonucleotide biosynthetic process; is a purine ribonucleoside monophosphate biosynthetic process; is a AMP metabolic process
Child terms with annotated genes: 'de novo' AMP biosynthetic process (8); AMP salvage (8)
